Organism: Rattus norvegicus
Source: miEAA, GO Annotations indirect mature

microRNAs (9):
- rno-miR-133a-3p
- rno-miR-17-5p
- rno-miR-132-5p
- rno-miR-1-3p
- rno-miR-133b-3p
- rno-miR-133b-5p
- rno-let-7i-5p
- rno-miR-221-5p
- rno-miR-21-5p

microRNA set: extracellular exosome (GO:0070062)
